Gene-disease associations from all sources, text mining included, DisGeNET
Organism: Homo sapiens

Autoresuscitation: SLC6A4, PTGES, FEV, SNORD116@
Autosomal Chromosome Disorders: POT1
Autosomal Dominant Neurohypophyseal Diabetes Insipidus: AVP, NPTX2, NRP2, CRH, POMC
Autosomal Hemophilia A: F8, F9
Autosomal Recessive Cerebellar Ataxia Type 1: SYNE1
Autosomal Recessive Emery-Dreifuss Muscular Dystrophy: LMNA, EMD, SYNE2, SYNE1, TMEM43
Autosomal agammaglobulinemia with absent B-cells: BTK
Autosomal aneuploidy: CDKN2A, H3P10
Autosomal dominant Charcot-Marie-Tooth disease type 2 due to KIF5A mutation: KIF5A
Autosomal dominant Charcot-Marie-Tooth disease type 2D: GARS1, AIFM1
Autosomal dominant beta2-microglobulinic amyloidosis: B2M
Autosomal dominant contiguous gene syndrome: PAX3, RPS14
Autosomal dominant epidermolysis bullosa simplex: KRT14
Autosomal dominant focal segmental glomerulosclerosis: TRPC6, ACTN4, INF2, ACTB, PODXL
Autosomal dominant hyperinsulinism due to Kir6.2 deficiency: KCNJ11
Autosomal dominant hyperinsulinism due to SUR1 deficiency: ABCC8
Autosomal dominant hypohidrotic ectodermal dysplasia syndrome (disorder): TRAF6, EDAR, KDF1, EDARADD
Autosomal dominant ichthyosis: KRT2
Autosomal dominant ichthyosis vulgaris: FLG
Autosomal dominant intermediate Charcot-Marie-Tooth disease with neuropathic pain: MPZ
Autosomal dominant keratitis: PAX6
Autosomal dominant limb girdle muscular dystrophy type 1A: MYOT
Autosomal dominant neovascular inflammatory vitreoretinopathy: CAPN5, SLIT2
Autosomal dominant oculocutaneous albinism: SLC45A2
Autosomal dominant optic atrophy plus syndrome: OPA1
Autosomal dominant primary hypomagnesemia with hypocalciuria: KCNA1
Autosomal dominant spondylocostal dysostosis: TBX6, DLL3, RIPPLY2
Autosomal recessive SCID: JAK3, CARD11
Autosomal recessive cerebellar ataxia with late-onset spasticity: GBA2
Autosomal recessive cerebellar ataxia with oculomotor apraxia type 1: APTX, FXN, SETX, TOP1, XRCC6P5
Autosomal recessive cerebellar ataxia, epilepsy, intellectual disability syndrome due to WWOX deficiency: WWOX
Autosomal recessive cerebral atrophy: TMPRSS4
Autosomal recessive congenital methemoglobinemia type I: CYB5R3
Autosomal recessive cutis laxa type 2B: PYCR1
Autosomal recessive facio-digito-genital syndrome: FGD1
Autosomal recessive hyperimmunoglobulin M syndrome: AICDA
Autosomal recessive ichthyosis: TGM1, NIPAL4
Autosomal recessive limb girdle muscular dystrophy type 2A: CAPN3
Autosomal recessive limb girdle muscular dystrophy type 2B: FER, DYSF
Autosomal recessive limb girdle muscular dystrophy type 2D: SGCA
